Organism: Candidozyma auris
Source: Gene Ontology annotations
Aspect: cellular component
Evidence codes: IEA electronic annotation

Genes annotated directly (2):
- B9J08_003138: part of, IEA
- B9J08_003146: part of, IEA

GO term: proton-transporting ATP synthase complex
A proton-transporting two-sector ATPase complex that catalyzes the phosphorylation of ADP to ATP during oxidative phosphorylation. The complex comprises a membrane sector (F0) that carries out proton transport and a cytoplasmic compartment sector (F1) that catalyzes ATP synthesis by a rotational mechanism; the extramembrane sector (containing 3 a and 3 b subunits) is connected via the d-subunit to the membrane sector by several smaller subunits. Within this complex, the g and e subunits and the 9-12 c subunits rotate by consecutive 120 degree angles and perform parts of ATP synthesis. This movement is driven by the hydrogen ion electrochemical potential gradient.
Identifier: GO:0045259
Synonyms: F1-F0 complex; hydrogen-translocating F-type ATPase complex; hydrogen-transporting ATP synthase complex
Parent terms: is a proton-transporting two-sector ATPase complex; is a cation channel complex; is a respiratory chain complex; is a catalytic complex
